# msra

Organism: Homo sapiens
Source: Harmonizome dataset GeneRIF Biological Term Annotations
Set type: biological term
Association: gene-biological term associations from literature-supported statements describing functions of genes
Measurement: association by literature curation

methionine sulfoxide reductase A. This gene encodes a ubiquitous and highly conserved protein that carries out the enzymatic reduction of methionine sulfoxide to methionine. Human and animal studies have shown the highest levels of expression in kidney and nervous tissue. The protein functions in the repair of oxidatively damaged proteins to restore biological activity. Alternative splicing results in multiple transcript variants. [provided by RefSeq, May 2014] (NCBI Entrez Gene Database, 4482)

Genes (8):
NXNL1, LYPLAL1, GLRX, MSRB2, NRXN3, TFAP2B, MSRA, SNCA
